# OVCAR-4

Organism: Homo sapiens
Source: Harmonizome dataset Sanger Dependency Map Cancer Cell Line Proteomics
Set type: cell line
Association: gene-cell line associations by differential expression of genes across cell lines
Measurement: protein expression by mass spectrometry

cell line derived from Ovarian Carcinoma Tumour (Cell Model Passports, SIDM00092)

Higher abundance (98):
- TAMM41 (TAM41 mitochondrial translocator assembly and maintenance homolog)
- MPC2 (mitochondrial pyruvate carrier 2)
- LMAN2 (lectin, mannose binding 2)
- GSK3A (glycogen synthase kinase 3 alpha)
- TIMM23 (translocase of inner mitochondrial membrane 23)
- RAB11B (RAB11B, member RAS oncogene family)
- ZMAT2 (zinc finger matrin-type 2)
- NR2C2 (nuclear receptor subfamily 2 group C member 2)
- MRPL35 (mitochondrial ribosomal protein L35)
- DOCK2 (dedicator of cytokinesis 2)
- EIF4ENIF1 (eukaryotic translation initiation factor 4E nuclear import factor 1)
- BET1 (Bet1 golgi vesicular membrane trafficking protein)
- SVIL (supervillin)
- NDUFAF4 (NADH:ubiquinone oxidoreductase complex assembly factor 4)
- MANSC1 (MANSC domain containing 1)
- PSME4 (proteasome activator subunit 4)
- BPHL (biphenyl hydrolase like)
- TMEM205 (transmembrane protein 205)
- TOMM40 (translocase of outer mitochondrial membrane 40)
- NDUFAF3 (NADH:ubiquinone oxidoreductase complex assembly factor 3)
- ERGIC1 (endoplasmic reticulum-golgi intermediate compartment 1)
- NUDT16 (nudix hydrolase 16)
- EXOC8 (exocyst complex component 8)
- TIMM17B (translocase of inner mitochondrial membrane 17B)
- NSDHL (NAD(P) dependent 3-beta-hydroxysteroid dehydrogenase NSDHL)
- ABLIM1 (actin binding LIM protein 1)
- NNMT (nicotinamide N-methyltransferase)
- RDH13 (retinol dehydrogenase 13)
- LONP2 (lon peptidase 2, peroxisomal)
- SAMM50 (SAMM50 sorting and assembly machinery component)
- MYH14 (myosin heavy chain 14)
- RAB2A (RAB2A, member RAS oncogene family)
- PRR11 (proline rich 11)
- CD47 (CD47 molecule)
- RAB13 (RAB13, member RAS oncogene family)
- XPO7 (exportin 7)
- SLC25A5 (solute carrier family 25 member 5)
- ATAD1 (ATPase family AAA domain containing 1)
- SCO2 (synthesis of cytochrome C oxidase 2)
- FAM162A (family with sequence similarity 162 member A)
- CDH6 (cadherin 6)
- OTUD7B (OTU deubiquitinase 7B)
- COL1A2 (collagen type I alpha 2 chain)
- VDAC2 (voltage dependent anion channel 2)
- MED17 (mediator complex subunit 17)
- GRPEL2 (GrpE like 2, mitochondrial)
- WLS (Wnt ligand secretion mediator)
- MMS19 (MMS19 cytosolic iron-sulfur assembly component)
- FKBP2 (FKBP prolyl isomerase 2)
- FGB (fibrinogen beta chain)
- CYP51A1 (cytochrome P450 family 51 subfamily A member 1)
- SSBP1 (single stranded DNA binding protein 1)
- SLC25A13 (solute carrier family 25 member 13)
- DLD (dihydrolipoamide dehydrogenase)
- SCRIB (scribble planar cell polarity protein)
- SLC25A4 (solute carrier family 25 member 4)
- NDUFA6 (NADH:ubiquinone oxidoreductase subunit A6)
- SLC27A1 (solute carrier family 27 member 1)
- MTO1 (mitochondrial tRNA translation optimization 1)
- DHCR24 (24-dehydrocholesterol reductase)
- GCAT (glycine C-acetyltransferase)
- TMBIM6 (transmembrane BAX inhibitor motif containing 6)
- DECR1 (2,4-dienoyl-CoA reductase 1)
- FNIP2 (folliculin interacting protein 2)
- FARS2 (phenylalanyl-tRNA synthetase 2, mitochondrial)
- TUFM (Tu translation elongation factor, mitochondrial)
- ITSN2 (intersectin 2)
- MRPS6 (mitochondrial ribosomal protein S6)
- ISCA1 (iron-sulfur cluster assembly 1)
- TCF12 (transcription factor 12)
- GFM1 (G elongation factor mitochondrial 1)
- TAS2R13 (taste 2 receptor member 13)
- TSC2 (TSC complex subunit 2)
- CAPZA2 (capping actin protein of muscle Z-line subunit alpha 2)
- SCUBE1 (signal peptide, CUB domain and EGF like domain containing 1)
- LSS (lanosterol synthase)
- PEX3 (peroxisomal biogenesis factor 3)
- PRADC1 (protease associated domain containing 1)
- ENDOG (endonuclease G)
- ISOC2 (isochorismatase domain containing 2)
- GIT2 (GIT ArfGAP 2)
- FIS1 (fission, mitochondrial 1)
- KLRG2 (killer cell lectin like receptor G2)
- MFGE8 (milk fat globule EGF and factor V/VIII domain containing)
- TOMM5 (translocase of outer mitochondrial membrane 5)
- VAMP7 (vesicle associated membrane protein 7)
- BCAM (basal cell adhesion molecule (Lutheran blood group))
- CHCHD3 (coiled-coil-helix-coiled-coil-helix domain containing 3)
- PDHA1 (pyruvate dehydrogenase E1 subunit alpha 1)
- THNSL1 (threonine synthase like 1)
- THEM6 (thioesterase superfamily member 6)
- SFT2D2 (SFT2 domain containing 2)
- CDKAL1 (CDKAL1 threonylcarbamoyladenosine tRNA methylthiotransferase)
- LRP1 (LDL receptor related protein 1)
- MED15 (mediator complex subunit 15)
- KDM2A (lysine demethylase 2A)
- PCYT1B (phosphate cytidylyltransferase 1B, choline)
- PTCD1 (pentatricopeptide repeat domain 1)

Lower abundance (95):
- NOTCH1 (notch receptor 1)
- EXOC4 (exocyst complex component 4)
- LRRFIP1 (LRR binding FLII interacting protein 1)
- TRIP12 (thyroid hormone receptor interactor 12)
- PRKAG1 (protein kinase AMP-activated non-catalytic subunit gamma 1)
- MED26 (mediator complex subunit 26)
- PEX19 (peroxisomal biogenesis factor 19)
- GDI2 (GDP dissociation inhibitor 2)
- COX19 (cytochrome c oxidase assembly factor COX19)
- LSM1 (LSM1 homolog, mRNA degradation associated)
- NAE1 (NEDD8 activating enzyme E1 subunit 1)
- NMD3 (NMD3 ribosome export adaptor)
- PPIH (peptidylprolyl isomerase H)
- AAK1 (AP2 associated kinase 1)
- GALNS (galactosamine (N-acetyl)-6-sulfatase)
- AP3D1 (adaptor related protein complex 3 subunit delta 1)
- HACD3 (3-hydroxyacyl-CoA dehydratase 3)
- ZNF280C (zinc finger protein 280C)
- VIP (vasoactive intestinal peptide)
- LOC100418640
- INTS12 (integrator complex subunit 12)
- THOC1 (THO complex subunit 1)
- MED22 (mediator complex subunit 22)
- ACP1 (acid phosphatase 1)
- DDX42 (DEAD-box helicase 42)
- PVOP2 (Pelvic organ prolapse, susceptibility to, 2)
- HSF1 (heat shock transcription factor 1)
- TXN (thioredoxin)
- PPP3CA (protein phosphatase 3 catalytic subunit alpha)
- VCP (valosin containing protein)
- GSS (glutathione synthetase)
- SEC23IP (SEC23 interacting protein)
- PPWD1 (peptidylprolyl isomerase domain and WD repeat containing 1)
- IDUA (alpha-L-iduronidase)
- SNX6 (sorting nexin 6)
- DNAJC7 (DnaJ heat shock protein family (Hsp40) member C7)
- PRKAA1 (protein kinase AMP-activated catalytic subunit alpha 1)
- API5 (apoptosis inhibitor 5)
- PTPN11 (protein tyrosine phosphatase non-receptor type 11)
- PAF1 (PAF1 component of Paf1/RNA polymerase II complex)
- TSN (translin)
- DRG1 (developmentally regulated GTP binding protein 1)
- PTPN2 (protein tyrosine phosphatase non-receptor type 2)
- KIF2A (kinesin family member 2A)
- KATNAL2 (katanin catalytic subunit A1 like 2)
- ESD (esterase D)
- LOC102724603 (uncharacterized LOC102724603)
- GSK3B (glycogen synthase kinase 3 beta)
- CPSF4 (cleavage and polyadenylation specific factor 4)
- ANKFY1 (ankyrin repeat and FYVE domain containing 1)
- ZSWIM8 (zinc finger SWIM-type containing 8)
- GIGYF2 (GRB10 interacting GYF protein 2)
- YTHDF3 (YTH N6-methyladenosine RNA binding protein F3)
- KIAA1143 (KIAA1143)
- NECAP1 (NECAP endocytosis associated 1)
- RFC3 (replication factor C subunit 3)
- PSMD9 (proteasome 26S subunit, non-ATPase 9)
- GTF2B (general transcription factor IIB)
- CKAP2 (cytoskeleton associated protein 2)
- TUBB2B (tubulin beta 2B class IIb)
- SLC25A46 (solute carrier family 25 member 46)
- PPP6C (protein phosphatase 6 catalytic subunit)
- BIRC6 (baculoviral IAP repeat containing 6)
- GPHN (gephyrin)
- TBCE (tubulin folding cofactor E)
- ANKRD17 (ankyrin repeat domain 17)
- ILKAP (ILK associated serine/threonine phosphatase)
- LARP4B (La ribonucleoprotein 4B)
- MIR6812 (microRNA 6812)
- TBCD (tubulin folding cofactor D)
- NEDD8 (NEDD8 ubiquitin like modifier)
- KDM4E (lysine demethylase 4E)
- RBM45 (RNA binding motif protein 45)
- NAA15 (N-alpha-acetyltransferase 15, NatA auxiliary subunit)
- IPO5 (importin 5)
- HNRNPD (heterogeneous nuclear ribonucleoprotein D)
- PEX5 (peroxisomal biogenesis factor 5)
- GPS1 (G protein pathway suppressor 1)
- NSMCE4A (NSE4A component of SMC5/6 complex)
- NAV1 (neuron navigator 1)
- ERCC3 (ERCC excision repair 3, TFIIH core complex helicase subunit)
- RNY3P2 (RNY3 pseudogene 2)
- DAZAP1 (DAZ associated protein 1)
- NELFCD (negative elongation factor complex member C/D)
- EXOC6B (exocyst complex component 6B)
- EIF3H (eukaryotic translation initiation factor 3 subunit H)
- SLK (STE20 like kinase)
- TOMM34 (translocase of outer mitochondrial membrane 34)
- PFDN5 (prefoldin subunit 5)
- FMNL2 (formin like 2)
- PLAA (phospholipase A2 activating protein)
- NIF3L1 (NGG1 interacting factor 3 like 1)
- XYLT2 (xylosyltransferase 2)
- G3BP2 (G3BP stress granule assembly factor 2)
- PDCD6 (programmed cell death 6)

Link: https://cellmodelpassports.sanger.ac.uk/passports/SIDM00092
